GO term: intracellular potassium ion homeostasis
Species: Candidozyma auris
Database: Gene Ontology annotations
Description: A homeostatic process involved in the maintenance of a steady state level of potassium ions within a cell.
Identifier: GO:0030007
Synonyms: cellular potassium ion homeostasis
Parent terms: is a intracellular monoatomic cation homeostasis; is a potassium ion homeostasis
Aspect: biological process
Evidence codes: IEA electronic annotation

Genes annotated directly (1):
- B9J08_002496: acts upstream of or within, IEA
